Organism: Homo sapiens
Source: PTMsigDB
Category: kinase substrate sites from in vitro kinase-to-phosphosite screens

Substrates and sites (17):
- CALD1 (caldesmon 1): S123
- CAST (calpastatin): S462
- CTNND1 (catenin delta 1): S230
- EEF1B2 (eukaryotic translation elongation factor 1 beta 2): S175
- EIF5B (eukaryotic translation initiation factor 5B): S222
- EPHB1 (EPH receptor B1): Y155; Y161
- EPHB2 (EPH receptor B2): Y602
- HSPB1 (heat shock protein family B (small) member 1): S83
- OSBP (oxysterol binding protein): S190
- PPP1R12A (protein phosphatase 1 regulatory subunit 12A): S844
- RPS28 (ribosomal protein S28): S4
- SET (SET nuclear proto-oncogene): S140
- SRRM2 (serine/arginine repetitive matrix 2): S2459
- TMSB10 (thymosin beta 10): S12
- TPD52L2 (TPD52 like 2): S3; S149
- YBX1 (Y-box binding protein 1): S167
- YIPF5 (Yip1 domain family member 5): S45

Kinase: MAP3K8.COT (mitogen-activated protein kinase kinase kinase 8)
